common variable immunodeficiency 14
Xenopus tropicalis, Alliance of Genome Resources disease annotations

A common variable immunodeficiency that has material basis in heterozygous mutation in the IRF2BP2 gene on chromosome 1q42.

Identifier: DOID:0081156
Synonyms: CVID14; IRF2BP2-RELATED CONDITION
Parent terms: is a autosomal dominant disease; is a common variable immunodeficiency
Evidence codes: IEA electronic annotation

Associated genes (1):
- irf2bp2 (interferon regulatory factor 2 binding protein 2): implicated via orthology, IEA based on IRF2BP2 (Hsa)
